ZSCAN23 (zinc finger and SCAN domain containing 23)
Homo sapiens, GTRD 20.06

Method: at least one ChIP-seq meta-cluster of the factor in the promoter, -1000 to +100 bp from the transcription start site

Bound genes (93):
- ASCC1 (activating signal cointegrator 1 complex subunit 1)
- MRPS31 (mitochondrial ribosomal protein S31)
- COQ3 (coenzyme Q3, methyltransferase)
- TMEM259 (transmembrane protein 259)
- ENPP3 (ectonucleotide pyrophosphatase/phosphodiesterase 3)
- BRWD1 (bromodomain and WD repeat domain containing 1)
- UBE2Q2P1 (UBE2Q2 pseudogene 1)
- DNAH2 (dynein axonemal heavy chain 2)
- TMEM248 (transmembrane protein 248)
- MIR194-1 (microRNA 194-1)
- AC142472.1
- ARF6 (ARF GTPase 6)
- GADD45B (growth arrest and DNA damage inducible beta)
- ARVCF (ARVCF delta catenin family member)
- LY6K (lymphocyte antigen 6 family member K)
- SLC3A2 (solute carrier family 3 member 2)
- ANKRD54 (ankyrin repeat domain 54)
- XKR8 (XK related 8)
- CTNNB1 (catenin beta 1)
- LAMP1 (lysosome associated membrane protein 1)
- ZNF839 (zinc finger protein 839)
- BCL11B (BCL11 transcription factor B)
- ENSG00000250299
- SMARCD2 (SWI/SNF related BAF chromatin remodeling complex subunit D2)
- SLC39A3 (solute carrier family 39 member 3)
- DDX5 (DEAD-box helicase 5)
- DRG2 (developmentally regulated GTP binding protein 2)
- NCAM1-AS2 (NCAM1 antisense RNA 2)
- NCAM1 (neural cell adhesion molecule 1)
- SSBP2 (single stranded DNA binding protein 2)
- JOSD1 (Josephin domain containing 1)
- SMG7 (SMG7 nonsense mediated mRNA decay factor)
- IGF1R (insulin like growth factor 1 receptor)
- ATP6V0E1 (ATPase H+ transporting V0 subunit e1)
- CUL4A (cullin 4A)
- WDR11-DT (WDR11 divergent transcript)
- ENSG00000267001
- ENSG00000255568
- MRPL39 (mitochondrial ribosomal protein L39)
- TBPL1 (TATA-box binding protein like 1)
- MED23 (mediator complex subunit 23)
- RNU6-2 (RNA, U6 small nuclear 2)
- ENSG00000271040
- ZNF629 (zinc finger protein 629)
- LINC01775 (long independently transcribed non-coding RNA 1775)
- NDUFB1 (NADH:ubiquinone oxidoreductase subunit B1)
- VPS51 (VPS51 subunit of GARP complex)
- LINC00933 (long independently transcribed non-coding RNA 933)
- EBF1 (EBF transcription factor 1)
- ENSG00000225760
- TMEM101 (transmembrane protein 101)
- SNHG11 (small nucleolar RNA host gene 11)
- LINC01132 (long independently transcribed non-coding RNA 1132)
- ENSG00000254929
- MVK (mevalonate kinase)
- ITGB3BP (integrin subunit beta 3 binding protein)
- NR2F1 (nuclear receptor subfamily 2 group F member 1)
- GXYLT2 (glucoside xylosyltransferase 2)
- STX6 (syntaxin 6)
- CCDC192 (coiled-coil domain containing 192)
- CEP95 (centrosomal protein 95)
- WDR11 (WD repeat domain 11)
- PCID2 (PCI domain containing 2)
- FTCD (formimidoyltransferase cyclodeaminase)
- SMG7-AS1 (SMG7 antisense RNA 1)
- LRP6 (LDL receptor related protein 6)
- AC022146.2
- EFCAB7 (EF-hand calcium binding domain 7)
- ZNF335 (zinc finger protein 335)
- LINC01275 (long independently transcribed non-coding RNA 1275)
- EGLN2 (egl-9 family hypoxia inducible factor 2)
- RNVU1-14 (RNA, variant U1 small nuclear 14)
- AL161937.1
- MMAB (metabolism of cobalamin associated B)
- MCM7 (minichromosome maintenance complex component 7)
- RNVU1-15 (RNA, variant U1 small nuclear 15)
- AC245014.3
- RNU6-859P (RNA, U6 small nuclear 859, pseudogene)
- CASC3 (CASC3 exon junction complex subunit)
- ZCCHC24 (zinc finger CCHC-type containing 24)
- PPP2R5C (protein phosphatase 2 regulatory subunit B'gamma)
- HEXIM1 (HEXIM P-TEFb complex subunit 1)
- LINC02202 (long independently transcribed non-coding RNA 2202)
- ENSG00000235647
- GBA1 (glucosylceramidase beta 1)
- TMEM242 (transmembrane protein 242)
- APOO (apolipoprotein O)
- CCT6B (chaperonin containing TCP1 subunit 6B)
- SPAG4 (sperm associated antigen 4)
- CPSF2 (cleavage and polyadenylation specific factor 2)
- MTF2 (metal response element binding transcription factor 2)
- TMEM255A (transmembrane protein 255A)
- STAT6 (signal transducer and activator of transcription 6)
